IKZF5 (IKAROS family zinc finger 5)
Homo sapiens, ChEA3 tissue library, endocrine glands

Content: genes co-expressed with the factor in samples of this tissue

Co-expressed genes (300):
TBX19, TAF9B, ZRSR2P1, CTD-2033A16.2, CYP2T1P, RP11-3J10.7, KRT8P25, PRPS1P2, ABCA11P, MCOLN1, PP2D1, TKTL1, RCHY1, GPR84, KRT8P41, RP11-152F13.10, BNIP1, MIA-RAB4B, ZCCHC8, LGALS9B, PROZ, CD200R1, RP11-814E24.3, AC015688.3, UBE2V2P2,
HSPE1P27, HESX1, ZDHHC11, GPBAR1, RP11-361M10.3, RP1-121G13.3, CARD9, SIGLEC9, CTD-2370N5.3, CXCR2P1, RHOXF1, TTC21A, SYF2P2, RBMXL2, WDR45BP1, HPRT1, RP5-1009N12.1, RPL21P44, FGL1, CD200R1L, CD164, RP11-439E19.6, NCK1, RP11-501C14.7, HACL1,
RP11-466C23.5, HPGDS, MTND6P7, MTND1P11, RP11-139K1.2, MTND5P15, SNRPCP4, ADGRE4P, GLULP3, PPP2CA, PPRC1, GLRA2, ZNF479, BBS10, RP11-82O19.2, RPL7L1P9, RP11-136I14.3, CYP2A6, PRSS46P, DYNLT2, AC069154.4, SPIC, VPS26A, RP4-717M23.2, RNFT1P3,
RP11-467H10.1, PWP2, RARS1P1, SEPTIN7P5, SIGLEC29P, RP11-364P2.2, NTAN1P2, DCLRE1CP1, AC005017.2, WBP1LP7, RP11-545M17.3, TMIGD3, ETV7, MFSD1, PRELID3BP3, DOK2, CMTR2, C22orf42, KRTAP4-11, NUDT17, PIP5K1P2, BANF1P4, HK3, CTBS, TRIM3,
RP11-458I7.1, CIR1P2, GABRA6, RP11-321N4.5, NPTN, FCGR3A, CCSAP, CRYBB1, UVRAG, RPL31P12, AC074141.1, RPL35P6, TMEM14DP, OR10AE1P, EBI3, ATP5PDP4, RP11-1195F20.7, RP11-40B20.1, SLC15A5, CTD-2311A18.1, RP4-595K12.2, SIGLEC14, SNHG28, RP11-1319K7.1, RP11-195E2.2,
ST6GALNAC4P1, RP11-206P5.2, KRT18P26, HMGB3P23, WASHC5, TPM3P7, FOLR2, RP11-175P19.2, VIM2P, PPATP1, GSTP1P1, RP11-507K13.4, SNX8, RPL7P16, RP11-302B13.1, NUDT16L2P, ACTG1P10, HMOX1, RP3-497J21.1, GPHRA, UBE2Q2P6, TASL, ZNF830, PPAT, FABP5P3,
LAMTOR3, RP11-215D10.1, C1orf162, RP11-392A14.9, RP11-444J21.2, GAPDHP37, HNMT, SIGLEC12, NPM1P17, PRSS41, MICU1, SEC24B, GNGT2, IRF8, AP000705.8, LINC00265-2P, RP11-157J24.1, RP11-166J5.1, CEACAM4, SUPT20HL2, EPC2, FEZ1, CHAC2, RPSAP2, CCDC169-SOHLH2,
NRBF2, HNRNPA1P31, RP11-274B18.3, TMSB4XP2, LAP3P2, SNX19P1, MTCO1P17, RIMOC1, TCAIM, CTD-2139B15.1, RTP1, P2RY10BP, PTH2R, NRBF2P3, SRP54, AL031601.4, COX7CP1, OASL, VN1R71P, ZFAND1, RAB1A, RP11-534I8.1, FANCL, OR2T2, CALML4,
ATP6V1H, TIGD6, PRTFDC1, DUSP12, OR2AF1P, ZNF12, SEC24C, ABHD17B, AC002056.3, HMG20A, GS1-124K5.12, DUTP8, SETDB1, CH17-13I23.1, CT45A7, ODF1, OXT, ARHGAP25, CTD-2537I9.19, LY96, MROH9, DNAJC9, RP11-410L14.1, PTCD3, CEACAM21,
PHB1P19, TAS2R31, KRTAP4-7, C1QL3, TAS2R46, OFCC1, ZKSCAN8, GAGE12E, B3GNT8, LATS2, LGALS8, HNRNPA3P4, ANKHD1-EIF4EBP3, WASHC2C, HSF2BP, GLULP4, RAB40AL, GIMAP1, POU3F2, RPSAP60, GBA1LP, RASL11A, DAB2, FBXO3, APBB1IP,
RPL36AP10, ATP6V1C1, GAB3, AVP, MMD, RUBCNL, RP11-331F4.4, GORAB, SLC25A44, NPL, CUL2, RAB3GAP2, RP11-188C12.2, RP11-1348G14.7, LAMP1, CEP162, UAP1L1, AATF, POLR3F, VDAC2P3, ARL8B, CMKLR1, HOXA1, SH3GL1P3, MTERF3,
CREG1, PIP5K1A, LILRA2, TRMT1, OSTM1, MTNAP1, RP11-365D23.2, PPP6C, RECQL, DAZAP2, QRICH1, AC138517.4, TNKS2, KLRC3, SRD5A3P1, DCDC2C, OR5K2, TNFRSF10D, AC092568.1, RNASE1, CHMP2B, RP11-456P18.2, SKP1P1, MRPL45, MXD1
